GO term: extrinsic component of neuronal dense core vesicle membrane
Species: Caenorhabditis elegans
Database: Gene Ontology annotations
Description: The component of the neuronal dense core vesicle membrane consisting of gene products and protein complexes that are loosely bound to one of its surfaces, but not integrated into the hydrophobic region.
Identifier: GO:0098674
Parent terms: is a extrinsic component of dense core granule membrane; part of neuronal dense core vesicle membrane
Aspect: cellular component
Evidence codes: IDA direct assay

Genes annotated directly (1):
- tom-1 (Lethal giant larvae homologue 2 domain-containing protein;V-SNARE coiled-coil homology domain-containing protein): is active in, IDA (part of neuromuscular junction) PMID:17881523
